Organism: Homo sapiens
Source: Enrichr library Epigenomics Roadmap HM ChIP-seq
Set type: genes marked by a histone modification in a cell type, from ChIP-seq
Resource: http://www.roadmapepigenomics.org/

Genes (73):
ABCB6, ACACB, AGAP1, AGER, ANAPC2, CLIP3, DGKB, DNASE1L2, DQX1, EIF4A1, FABP5, FABP5P3, FKBP2, FOXO3, GNB3, GPR135, HYAL1, IGFLR1, JMJD7-PLA2G4B, JTB, KCNJ14, KCNRG, KDM6B, LAG3, MIR103A1,
MIR124-2, MIR127, MIR130A, MIR134, MIR135A1, MIR186, MIR195, MIR221, MIR26B, MIR299, MIR382, MIR411, MIR451A, MIR451B, MIR485, MIR497, MIR668, MIR671, MIR744, MIR770, MIRLET7A2, MRI1, NT5C, OGG1, PCDHA10,
PCDHB10, PCDHB9, PCDHGA11, PCDHGA4, PFDN5, PHLPP2, PLA2G4B, POLR2C, SF3B4, SNHG9, SNORD33, SNORD34, SPDYE4, SSNA1, SYCE1L, TIPE2, TMEM214, UBL5, USP21, UTP14A, UTP14C, ZMAT2, ZNF454

Gene set: H3K36me3 Neurosphere Cultured Cells Cortex Derived
